# Cul2-RING ubiquitin ligase complex

Organism: Xenopus tropicalis
Source: Gene Ontology annotations
Aspect: cellular component
Evidence codes: IBA biological aspect of ancestor; IEA electronic annotation; ISS sequence or structural similarity

A ubiquitin ligase complex in which a cullin from the Cul2 subfamily and a RING domain protein form the catalytic core; substrate specificity is conferred by an elongin-BC adaptor and a SOCS/BC box protein.

Genes annotated directly (3):
- appbp2 (amyloid beta precursor protein (cytoplasmic tail) binding protein 2): part of, IEA; IBA
- arih1 (ariadne RBR E3 ubiquitin protein ligase 1): part of, ISS
- cul2 (cullin 2): part of, IEA; IBA

Genes annotated directly: part of, IBA (6):
zer1, zswim4, zswim5, zswim6, zswim8, zyg11b

Identifier: GO:0031462
Synonyms: CDL2 complex; CRL2 complex; cullin-RING ligase 2
Parent terms: is a cullin-RING ubiquitin ligase complex
